Choristoneura occidentalis: curated Gene Ontology annotations
Source: UniProt-GOA
Evidence codes: ISS sequence or structural similarity

mitochondrial inner membrane (cellular component, GO:0005743)
- COI (Cytochrome c oxidase subunit 1): located in, ISS
- COII (Cytochrome c oxidase subunit 2): located in, ISS

cytochrome-c oxidase activity (molecular function, GO:0004129)
- COI: enables, ISS
- COII: enables, ISS
